Organism: Danio rerio
Source: ZFIN single-gene phenotypes, by affected structure or process
Aspect: zebrafish anatomy

Genes whose perturbation gives this phenotype (3):
- tfec (transcription factor EC): (iridophore absent) tfec<vc60/vc60> ZDB-PUB-210114-18
- trim33 (tripartite motif containing 33): (has extra parts of type iridophore) trim33<tb222b/tb222b> ZDB-PUB-970210-32; (has extra parts of type iridophore) trim33<ty57/ty57> ZDB-PUB-970210-32; (has extra parts of type iridophore) trim33<tg234/tg234> ZDB-PUB-970210-32; 4 more
- snp: (iridophore irregular spatial pattern) snp<tq280/tq280> ZDB-PUB-970210-32; (has fewer parts of type iridophore) snp<tq280/tq280> ZDB-PUB-970210-32

Phenotype: yolk larval melanophore stripe
The larval melanophore stripe that forms a band over the ventral surface of the yolk sac.
Identifier: ZFA:0005224
Parent terms: is a larval melanophore stripe
